Rad51B-Rad51C-Rad51D-XRCC2 complex
Rattus norvegicus, Gene Ontology annotations

A DNA recombinase mediator complex that contains the Rad51 paralogs RAD51B, RAD51C, RAD51D, and XRCC2, or orthologs thereof.

Identifier: GO:0033063
Synonyms: BCDX2 complex
Parent terms: is a DNA recombinase mediator complex; is a nuclear protein-containing complex
Aspect: cellular component
Evidence codes: IBA biological aspect of ancestor; IEA electronic annotation; ISO sequence orthology

Genes annotated directly (4):
- Rad51b (RAD51 paralog B): part of, IEA; ISO
- Rad51c (RAD51 paralog C): part of, IBA; IEA; ISO
- Rad51d (RAD51 paralog D): part of, ISO
- Xrcc2 (X-ray repair cross complementing 2): part of, IEA; IBA; ISO
